Organism: Homo sapiens
Source: Human Phenotype Ontology gene annotations

Genes with this phenotype in their diseases (12):
- SMC3 (structural maintenance of chromosomes 3): Cornelia de Lange syndrome 3 (OMIM:610759, 1/3)
- COL1A1 (collagen type I alpha 1 chain): Classical Ehlers-Danlos syndrome (ORPHA:287, occasional)
- COL5A2 (collagen type V alpha 2 chain): Classical Ehlers-Danlos syndrome (ORPHA:287, occasional)
- PIK3CD (phosphatidylinositol-4,5-bisphosphate 3-kinase catalytic subunit delta): Combined immunodeficiency with facio-oculo-skeletal anomalies (ORPHA:221139, frequent)
- BBS1 (Bardet-Biedl syndrome 1): Bardet-Biedl syndrome 1 (OMIM:209900, 1/3)
- KNSTRN (kinetochore localized astrin (SPAG5) binding protein): Combined immunodeficiency with facio-oculo-skeletal anomalies (ORPHA:221139, frequent)
- EFEMP2 (EGF-like fibulin extracellular matrix protein 2): Autosomal recessive cutis laxa type 1 (ORPHA:90349, very frequent)
- LTBP1 (latent transforming growth factor beta binding protein 1): Autosomal recessive cutis laxa type 1 (ORPHA:90349, very frequent)
- CCDC28B (coiled-coil domain containing 28B): Bardet-Biedl syndrome 1 (OMIM:209900, 1/3)
- COL5A1 (collagen type V alpha 1 chain): Classical Ehlers-Danlos syndrome (ORPHA:287, occasional)
- ARL6 (ARF like GTPase 6): Bardet-Biedl syndrome 1 (OMIM:209900, 1/3)
- FBLN5 (fibulin 5): Autosomal recessive cutis laxa type 1 (ORPHA:90349, very frequent)

Phenotype: Dermatochalasis
Loss of elasticity of the upper and lower eyelids causing the skin to sag and bulge.
Identifier: HP:0010750
Synonyms: Baggy eyes; Droopy eyelid skin; Extra eyelid skin; Eyelid dermatochalasia; Redundant eyelid skin
Parent terms: is a Abnormal eyelid morphology
